Structure: thyroid stimulating hormone secreting cell
Species: Danio rerio
Database: Alliance of Genome Resources curated wild-type expression
Description: A basophil cell of the anterior pituitary that produces thyroid stimulating hormone, thyrotrophin.
Identifier: ZFA:0009218
Synonyms: beta-basophil; thyrotrope; thyrotroph
Parent terms: is a anatomical entity; is a peptide hormone secreting cell; part of proximal pars anterior
Aspect: zebrafish anatomy

Genes expressed here (4):
- dio2 (iodothyronine deiodinase 2): (Hatching:Long-pec, RNA in situ) PMID:24316972
- cga (glycoprotein hormones, alpha polypeptide): (Larval:Protruding-mouth, RNA in situ) PMID:25489906; (Hatching:Long-pec, RNA in situ) PMID:16481349; 1 more
- gper1 (G protein-coupled estrogen receptor 1): (Hatching:Long-pec, RNA in situ) PMID:29065151
- tshba (thyroid stimulating hormone subunit beta a): (Hatching:Long-pec, RNA in situ) PMID:16481349; (Hatching:Long-pec, RNA in situ) PMID:26760175; 10 more
